PPTC7 (Homo sapiens): relations recorded in curated interaction databases

PPTC7 interacts with ABCB6 (BioGRID) [PMID 33961781]; ACSF2 (BioGRID) [PMID 33961781]; AGPAT5 (BioGRID) [PMID 33961781]; AIFM1 (IntAct/BioGRID) [PMID 28514442]; ASF1A (IntAct/BioGRID) [PMID 28514442, 33961781]; ASF1B (IntAct/BioGRID) [PMID 28514442, 33961781]; BCL6 (IntAct/BioGRID) [PMID 32296183]; BNIP3 (IntAct/BioGRID) [PMID 27499296, 28514442, 32296183, 33961781]; BNIP3L (BioGRID) [PMID 27499296]; BRICD5 (BioGRID) [PMID 33961781]; C1QBP (BioGRID) [PMID 27499296]; CALR (IntAct/BioGRID) [PMID 28330616]; CD70 (IntAct/BioGRID) [PMID 28514442, 33961781]; CKB (IntAct/BioGRID) [PMID 28330616]; CLPB (BioGRID) [PMID 33961781]; CSTL1 (BioGRID) [PMID 33961781]; DBT (IntAct/BioGRID) [PMID 28514442, 33961781]; DMWD (IntAct) [PMID 32814053]; DNAJC11 (BioGRID) [PMID 33961781]; EIF5A (IntAct/BioGRID) [PMID 28330616]; ELAVL1 (BioGRID) [PMID 19322201]; FAM174A (IntAct/BioGRID) [PMID 28514442, 33961781]; FHIP2B (IntAct) [PMID 34882091]; GGT7 (BioGRID) [PMID 33961781]; GNB2 (BioGRID) [PMID 33961781].
PPTC7 interacts with GPAT2 (BioGRID) [PMID 33961781]; GPI (IntAct/BioGRID) [PMID 28330616]; GPR150 (BioGRID) [PMID 33961781]; GPR45 (BioGRID) [PMID 33961781]; H3-3A (BioGRID) [PMID 33961781]; H3-3B (BioGRID) [PMID 33961781]; H4C1 (BioGRID) [PMID 33961781]; H4C11 (BioGRID) [PMID 33961781]; H4C12 (BioGRID) [PMID 33961781]; H4C13 (BioGRID) [PMID 33961781]; H4C14 (BioGRID) [PMID 33961781]; H4C15 (BioGRID) [PMID 33961781]; H4C16 (BioGRID) [PMID 33961781]; H4C2 (BioGRID) [PMID 33961781]; H4C3 (BioGRID) [PMID 33961781]; H4C4 (BioGRID) [PMID 33961781]; H4C5 (BioGRID) [PMID 33961781]; H4C6 (BioGRID) [PMID 33961781]; H4C8 (BioGRID) [PMID 33961781]; H4C9 (BioGRID) [PMID 33961781]; HMGB1 (IntAct/BioGRID) [PMID 28330616]; HS3ST4 (BioGRID) [PMID 33961781]; HSDL1 (IntAct/BioGRID) [PMID 28514442, 33961781]; LAMP2 (IntAct/BioGRID) [PMID 28514442, 33961781]; LPAR4 (IntAct/BioGRID) [PMID 28514442, 33961781].
PPTC7 interacts with MAOB (BioGRID) [PMID 33961781]; MRPL22 (BioGRID) [PMID 27499296]; MRPS18C (BioGRID) [PMID 27499296]; MYO1C (IntAct/BioGRID) [PMID 28330616]; NEFL (IntAct) [PMID 32814053]; NME2 (IntAct/BioGRID) [PMID 28330616]; OSTM1 (BioGRID) [PMID 33961781]; PA2G4 (IntAct/BioGRID) [PMID 28330616]; PARK7 (IntAct/BioGRID) [PMID 28330616]; PBXIP1 (IntAct/BioGRID) [PMID 32296183]; PGK1 (IntAct/BioGRID) [PMID 28330616]; PRDX6 (IntAct/BioGRID) [PMID 28330616]; RACK1 (IntAct/BioGRID) [PMID 28330616]; RBBP4 (BioGRID) [PMID 33961781]; RHOT1 (BioGRID) [PMID 33961781]; RHOT2 (BioGRID) [PMID 33961781]; RTN4IP1 (IntAct/BioGRID) [PMID 28514442, 33961781]; S100A6 (BioGRID) [PMID 33961781]; SARS2 (BioGRID) [PMID 27499296]; SLC7A11 (BioGRID) [PMID 33961781]; SPHKAP (BioGRID) [PMID 27499296]; SPRED1 (IntAct) [PMID 32814053]; SSH1 (BioGRID) [PMID 28675297]; SSR2 (BioGRID) [PMID 33961781]; TMEM9 (BioGRID) [PMID 33961781].
PPTC7 interacts with TPM4 (IntAct/BioGRID) [PMID 28330616]; TRABD (BioGRID) [PMID 33961781]; TRMT2B (IntAct/BioGRID) [PMID 27499296, 28514442, 33961781]; TRMT61B (IntAct/BioGRID) [PMID 27499296, 28514442, 29568061, 33961781]; UBA1 (IntAct/BioGRID) [PMID 28330616]; UBB (IntAct/BioGRID) [PMID 28514442, 33961781]; UCHL1 (IntAct/BioGRID) [PMID 28330616]; WFS1 (IntAct) [PMID 32814053]; YWHAB (IntAct/BioGRID) [PMID 28330616]; ZDHHC17 (IntAct/BioGRID) [PMID 24705354].